GO term: dGMP catabolic process
Species: Rattus norvegicus
Database: Gene Ontology annotations
Description: The chemical reactions and pathways resulting in the breakdown of dGMP, deoxyguanosine monophosphate (2'-deoxyguanosine 5'-phosphate).
Identifier: GO:0046055
Synonyms: dGMP breakdown; dGMP catabolism; dGMP degradation
Parent terms: is a purine deoxyribonucleotide catabolic process; is a purine deoxyribonucleoside monophosphate catabolic process; is a dGMP metabolic process
Aspect: biological process
Evidence codes: IDA direct assay; IEA electronic annotation; ISO sequence orthology

Genes annotated directly (4):
- Dnph1 (2'-deoxynucleoside 5'-phosphate N-hydrolase 1): acts upstream of or within, IDA PMID:17234634 | involved in, IDA PMID:17234634
- Nt5m (5',3'-nucleotidase, mitochondrial): involved in, IEA; ISO
- Urah (urate (5-hydroxyiso-) hydrolase): involved in, IEA
- Nt5c1a (5'-nucleotidase, cytosolic IA): acts upstream of or within, ISO | involved in, IEA; ISO

Genes annotated directly: involved in, ISO (5):
- Gda (guanine deaminase)
- Nt5c2 (5'-nucleotidase, cytosolic II)
- Xdh (xanthine dehydrogenase)
- Urad (ureidoimidazoline (2-oxo-4-hydroxy-4-carboxy-5-) decarboxylase)
- Nt5c (5', 3'-nucleotidase, cytosolic)
